Organism: Homo sapiens
Source: LncTarD

Positively regulated targets (1):
- PRUNE2 (prune homolog 2 with BCH domain): Oral cavity cancer, transcriptional regulation, JAK/STAT signaling pathway(+);cell migration(+); PMID 34339541

Regulator (lncRNA or gene): MROS-1
